HSP90-CDC37 chaperone complex
Bos taurus, Gene Ontology annotations

A protein kinase chaperone complex required for the proper folding, maturation and stabilization of target proteins (mostly signaling protein kinases, some steroid hormone receptors), usually during or immediately after completion of translation. The highly conserved, phosphorylated CDC37-Ser13 (vertebrates) or cdc37-Ser14 (yeast) is essential for complex assembly and target protein binding. CDC37-Ser13 (Ser14) is phosphorylated by Casein kinase II (CK2), which in turn is a target of CDC37 creating a positive feedback loop. Complex binding also prevents rapid ubiquitin-dependent proteosomal degradation of target proteins.

Identifier: GO:1990565
Parent terms: is a protein folding chaperone complex; part of cytoplasm
Aspect: cellular component
Evidence codes: IBA biological aspect of ancestor; IEA electronic annotation

Genes annotated directly (1):
- CDC37 (cell division cycle 37, HSP90 cochaperone): part of, IEA; IBA
